# renal capsular space

Organism: Danio rerio
Source: ZFIN single-gene phenotypes, by affected structure or process
Aspect: zebrafish anatomy

Space between the renal glomerulus and the glomerular capsule.  Renal filtrate collects here then passes into the renal tubule.

Genes whose perturbation gives this phenotype (6):
- mdm2 (MDM2 proto-oncogene): (dilated) li1Tg + MO3-mdm2 ZDB-PUB-161125-2
- ctns (cystinosin, lysosomal cystine transporter): (increased area) ctns<sa14661/sa14661> (AB) ZDB-PUB-210911-11
- gla (galactosidase, alpha): (decreased thickness) gla<huh1/huh1> (AB/TU) ZDB-PUB-220305-7
- iqgap2 (IQ motif containing GTPase activating protein 2): (increased size) WT + MO2-iqgap2 ZDB-PUB-150711-12
- elmo2 (engulfment and cell motility 2): (increased size) elmo2<zf3696/zf3696>; y1Tg ZDB-PUB-220726-21
- elmo1 (engulfment and cell motility 1 (ced-12 homolog, C. elegans)): (increased size) elmo1<zf3695/zf3695>; y1Tg ZDB-PUB-220726-21

Identifier: ZFA:0005283
Synonyms: Bowman's space; inter-glomerular space; urinary space
Parent terms: is a anatomical space; part of renal corpuscle
